# skin of glans of male genital tubercle

Organism: Mus musculus
Source: Alliance of Genome Resources curated wild-type expression
Aspect: anatomical structure

Genes expressed here (22):
- Ankrd22 (ankyrin repeat domain 22): (TS23, RNA in situ)
- Atp1b1 (ATPase, Na+/K+ transporting, beta 1 polypeptide): (TS23, RNA in situ)
- Cebpa (CCAAT/enhancer binding protein alpha): (TS23, RNA in situ)
- Dsg2 (desmoglein 2): (TS23, RNA in situ)
- Gata3 (GATA binding protein 3): (TS23, RNA in situ)
- Isl1 (ISL1 transcription factor, LIM/homeodomain): (TS23, RNA in situ)
- Lhx4 (LIM homeobox protein 4): (TS23, RNA in situ)
- Meis1 (Meis homeobox 1): (TS23, RNA in situ)
- Muc15 (mucin 15): (TS23, RNA in situ)
- Ndrg2 (N-myc downstream regulated gene 2): (TS23, RNA in situ)
- Nfib (nuclear factor I/B): (TS23, RNA in situ)
- Pitx2 (paired-like homeodomain transcription factor 2): (TS23, RNA in situ)
- Plekhh1 (pleckstrin homology, MyTH4 and FERM domain containing H1): (TS23, RNA in situ)
- Rtn2 (reticulon 2 (Z-band associated protein)): (TS23, RNA in situ)
- Rtn4 (reticulon 4): (TS23, RNA in situ)
- Satb1 (special AT-rich sequence binding protein 1): (TS23, RNA in situ)
- Six6 (sine oculis-related homeobox 6): (TS23, RNA in situ)
- Slc14a1 (solute carrier family 14 (urea transporter), member 1): (TS23, RNA in situ)
- Tcf7 (transcription factor 7, T cell specific): (TS23, RNA in situ)
- Tspan12 (tetraspanin 12): (TS23, RNA in situ)
- Upk3bl (uroplakin 3B-like): (TS23, RNA in situ)
- Usf1 (upstream transcription factor 1): (TS23, RNA in situ)

Identifier: EMAPA:29256
Parent terms: is a male reproductive system epithelium; part of glans of male genital tubercle
